Voltage-gated sodium channel alpha Nav1.3 (SCN3A)
Therapeutic Target Database, successful target

Gene: SCN3A
Synonyms: Voltage-gated sodium channel subunit alpha Nav1.3; Voltage-gated sodium channel subtype III; Sodium channel protein, brain III subunit alpha; Sodium channel protein type III subunit alpha; Sodium channel protein type 3 subunit alpha; Sodium channel protein brain III subunit alpha; NAC3; KIAA1356
Class: Voltage-gated ion channel
Function: Assuming opened or closed conformations in response to the voltage difference across the membrane, forms a sodium-selective channel through which Na(+) ions may pass in accordance with their electrochemical gradient. May contribute to the regulation of serotonin/5-hydroxytryptamine release by enterochromaffin cells. In pancreatic endocrine cells, required for both glucagon and glucose-induced insulin secretion. Mediates the voltage-dependent sodium ion permeability of excitable membranes.

Drugs by highest clinical status
Approved: LIDOFLAZINE (inhibitor)
Patented: Pyrimidine derivative 1 (blocker); Pyrrolo-pyridinone derivative 6 (inhibitor); Pyrrolo-pyridinone derivative 5 (inhibitor); Aryl carboxamide derivative 1 (inhibitor); Aryl carboxamide derivative 2 (inhibitor)
Discontinued in Phase 2: SIPATRIGINE (inhibitor)
Terminated: PD-85639 (inhibitor); U-92032 (inhibitor)
Investigative: RQ-00203066 (antagonist); 5-Hexyl-5-phenyl-imidazolidine-2,4-dione (inhibitor); 4-Biphenyl-4-yl-2-cyclohexylmethyl-1H-imidazole (inhibitor); 2-Hydroxy-2-phenyl-nonanoic acid amide (inhibitor); 2-Hexyl-4-(4-isobutyl-phenyl)-1H-imidazole (inhibitor); 2-(1-Pentyl-hexyl)-4-phenyl-1H-imidazole (inhibitor); 5-Heptyl-5-phenyl-imidazolidine-2,4-dione (inhibitor); 4-Biphenyl-4-yl-2-(1-pentyl-hexyl)-1H-imidazole (inhibitor); 4-Biphenyl-4-yl-2-(1-propyl-butyl)-1H-imidazole (inhibitor); 4-Biphenyl-4-yl-2-hexyl-1H-imidazole (inhibitor); 5-Ethyl-3-methyl-5-phenyl-oxazolidine-2,4-dione (inhibitor); CCNCSSKWCRDHSRCC (inhibitor); 5-Nonyl-5-phenyl-imidazolidine-2,4-dione (inhibitor); 4-Biphenyl-4-yl-2-methyl-1H-imidazole (inhibitor); BW-202W92 (inhibitor); L-741742 (inhibitor); batrachotoxin (activator); veratridine (activator)
